Phenotype: resistance to chemicals: decreased (dodecan-1-ol | trans-anethole)
Species: Saccharomyces cerevisiae S288C
Database: Saccharomyces Genome Database phenotype annotations
Parent terms: is a resistance to chemicals: decreased

Genes whose perturbation gives this phenotype (1):
- PMR1 (Ca(2+)/Mn(2+)-transporting P-type ATPase PMR1): null, classical genetics, combinatorial treatment results in complete inhibition of cell growth over 72 hours, relative to gra PMID:31942998
